nemaline myopathy 10
Xenopus laevis, Alliance of Genome Resources disease annotations

A nemaline myopathy characterized by early-onset generalized muscle weakness and hypotonia with respiratory insufficiency and feeding difficulties that has material basis in homozygous or compound heterozygous mutation in the LMOD3 gene on chromosome 3p14.

Identifier: DOID:0110931
Synonyms: congenital myopathy 10; LMOD3-RELATED CONDITION; NEM10
Parent terms: is a autosomal recessive disease; is a nemaline myopathy
Evidence codes: IEA electronic annotation

Associated genes (2):
- lmod3.S (leiomodin 3 S homeolog): implicated via orthology, IEA based on LMOD3 (Hsa)
- lmod3.L (leiomodin 3 L homeolog): implicated via orthology, IEA based on LMOD3 (Hsa)
